# formyltetrahydrofolate dehydrogenase activity

Organism: Danio rerio
Source: Gene Ontology annotations
Aspect: molecular function
Evidence codes: IBA biological aspect of ancestor; IEA electronic annotation

Catalysis of the reaction: 10-formyltetrahydrofolate + H2O + NADP+ = (6S)-5,6,7,8-tetrahydrofolate + CO2 + H+ + NADPH.

Genes annotated directly (1):
- aldh1l2 (aldehyde dehydrogenase 1 family, member L2): enables, IEA; IBA

Identifier: GO:0016155
Parent terms: is a oxidoreductase activity, acting on the CH-NH group of donors, NAD or NADP as acceptor
